# KINETIN

Organism: Homo sapiens
Source: Probes & Drugs

Targets (10):
- ADORA3 (adenosine A3 receptor): biochemical pActivity 5.46
- CYP1A2 (cytochrome P450 family 1 subfamily A member 2): biochemical pActivity 5.1
- HIF1A (hypoxia inducible factor 1 subunit alpha): biochemical pActivity 4.9
- KDR (kinase insert domain receptor): biochemical pActivity 5.16
- KMT2A (lysine methyltransferase 2A): biochemical pActivity 4.4
- MEN1 (menin 1): biochemical pActivity 4.4
- NUDT1 (nudix hydrolase 1): biochemical pActivity 4.62
- TP53 (tumor protein p53): biochemical pActivity 4.9
- TSHR (thyroid stimulating hormone receptor): biochemical pActivity 5.3
- TTR (transthyretin): biochemical pActivity 5.5
